Organism: Homo sapiens
Source: miEAA, GO Annotations indirect mature

microRNAs (23):
- hsa-miR-1912-3p
- hsa-miR-6728-3p
- hsa-miR-4749-3p
- hsa-miR-93-3p
- hsa-miR-6726-5p
- hsa-miR-1295b-5p
- hsa-miR-920
- hsa-miR-551a
- hsa-miR-551b-3p
- hsa-miR-558
- hsa-miR-448
- hsa-miR-6805-3p
- hsa-miR-3194-3p
- hsa-miR-4300
- hsa-miR-1225-3p
- hsa-miR-6771-3p
- hsa-miR-3692-5p
- hsa-miR-5591-5p
- hsa-miR-6769a-3p
- hsa-miR-184
- hsa-miR-6071
- hsa-miR-4804-5p
- hsa-miR-5691

microRNA set: regulation of nitric oxide metabolic process (GO:0080164)
